Organism: Homo sapiens
Source: MSigDB 2026.2.Hs, Human Phenotype Ontology

Members (8):
EMD, NRAP, DST, ALPK3, HYAL2, LDB3, HADHB, NEXN

Gene set: HP_LEFT_VENTRICULAR_DILATATION
Left ventricular dilatation. Enlargement of the chamber of the left heart ventricle. []
Exact source: HP:4000141
